# LENG8

Organism: Homo sapiens
Source: miEAA, NPInter mature

microRNAs (97):
hsa-miR-514b-3p, hsa-miR-216b-5p, hsa-miR-99b-3p, hsa-miR-3202, hsa-miR-323a-3p, hsa-miR-4324, hsa-miR-141-3p, hsa-miR-937-3p, hsa-miR-138-2-3p, hsa-miR-4310, hsa-miR-2117, hsa-miR-659-3p, hsa-miR-625-3p, hsa-miR-485-3p, hsa-miR-765, hsa-miR-183-3p, hsa-miR-185-3p, hsa-miR-200a-3p, hsa-miR-3130-3p, hsa-miR-642a-5p, hsa-miR-139-3p, hsa-miR-518e-3p, hsa-miR-455-3p, hsa-miR-488-3p, hsa-miR-615-3p,
hsa-miR-549a-3p, hsa-miR-4254, hsa-miR-99a-3p, hsa-miR-1299, hsa-miR-650, hsa-miR-373-3p, hsa-miR-1252-5p, hsa-miR-450b-3p, hsa-miR-224-3p, hsa-miR-875-3p, hsa-miR-2355-5p, hsa-miR-637, hsa-miR-1321, hsa-miR-4271, hsa-miR-486-3p, hsa-miR-1236-3p, hsa-miR-654-3p, hsa-miR-1285-3p, hsa-miR-339-3p, hsa-miR-4293, hsa-miR-422a, hsa-miR-3175, hsa-miR-3140-3p, hsa-miR-618, hsa-miR-548q,
hsa-miR-940, hsa-miR-423-3p, hsa-miR-3173-3p, hsa-miR-92a-2-5p, hsa-miR-1914-3p, hsa-miR-3148, hsa-miR-451a, hsa-miR-942-5p, hsa-miR-29b-1-5p, hsa-miR-29b-2-5p, hsa-miR-513c-5p, hsa-miR-522-3p, hsa-miR-3179, hsa-miR-548x-3p, hsa-miR-3162-5p, hsa-miR-199a-3p, hsa-miR-3153, hsa-miR-4311, hsa-miR-3177-3p, hsa-miR-548d-3p, hsa-miR-4270, hsa-miR-2115-3p, hsa-miR-590-3p, hsa-miR-1200, hsa-miR-1275,
hsa-miR-570-3p, hsa-miR-1827, hsa-miR-616-3p, hsa-miR-1470, hsa-miR-584-5p, hsa-miR-9-3p, hsa-miR-130b-3p, hsa-miR-548c-3p, hsa-miR-596, hsa-miR-149-3p, hsa-miR-3174, hsa-miR-199b-3p, hsa-miR-25-3p, hsa-miR-4277, hsa-miR-658, hsa-miR-3121-3p, hsa-miR-1277-3p, hsa-miR-1207-3p, hsa-miR-424-3p, hsa-miR-640, hsa-miR-541-3p, hsa-miR-4329
